sterol O-acyltransferase activity
Homo sapiens, Gene Ontology annotations

Catalysis of the reaction: a long-chain fatty acyl-CoA + a sterol = a sterol ester + CoA.

Identifier: GO:0004772
Parent terms: is a acyltransferase activity, transferring groups other than amino-acyl groups
Child terms with annotated genes: cholesterol O-acyltransferase activity (3)
Aspect: molecular function
Evidence codes: EXP inferred from experiment; IDA direct assay; IEA electronic annotation; IMP mutant phenotype

Genes annotated directly (2):
- SOAT2 (sterol O-acyltransferase 2): enables, IDA PMID:11294643; EXP PMID:16647063; IEA
- SOAT1 (sterol O-acyltransferase 1): enables, EXP PMID:16647063; EXP PMID:32433613; EXP PMID:32433614; IMP PMID:8407899; 3 more

Further genes annotated to more specific terms (1):
ACAT1
